Organism: Homo sapiens
Source: Probes & Drugs

Targets (7):
- CYP2C9 (cytochrome P450 family 2 subfamily C member 9): biochemical pActivity 5.0
- NPSR1 (neuropeptide S receptor 1): biochemical pActivity 6.3
- CYP1A2 (cytochrome P450 family 1 subfamily A member 2): biochemical pActivity 4.9
- TSHR (thyroid stimulating hormone receptor): biochemical pActivity 4.4
- HIF1A (hypoxia inducible factor 1 subunit alpha): biochemical pActivity 4.8
- LMNA (lamin A/C): biochemical pActivity 5.2
- NFKB1 (nuclear factor kappa B subunit 1): biochemical pActivity 7.0

Compound: PD015439
